Pathway: aldosterone biosynthetic pathway
Species: Homo sapiens
Database: Rat Genome Database Pathway Ontology annotations
Description: Those metabolic reactions involved in the synthesis of aldosterone, a C21 mineralocorticoid produced in the outer zone, the zona glomerulosa, of the adrenal cortex from cholesterol as the precursor. It plays important roles in the regulation of water and salt balance.
Identifier: PW:0000773
Parent terms: is a mineralocorticoid biosynthetic pathway
Evidence codes: ISO sequence orthology; TAS traceable author statement

Genes annotated directly (8):
- CYP11A1 (cytochrome P450 family 11 subfamily A member 1): TAS PMID:17926129
- CYP11B1 (cytochrome P450 family 11 subfamily B member 1): TAS PMID:15583024
- CYP11B2 (cytochrome P450 family 11 subfamily B member 2): ISO PMID:15583024
- CYP21A2 (cytochrome P450 family 21 subfamily A member 2): ISO PMID:15583024
- FDX1 (ferredoxin 1): TAS PMID:18821018
- FDXR (ferredoxin reductase): TAS PMID:18821018
- POR (cytochrome p450 oxidoreductase): TAS PMID:17926129
- STAR (steroidogenic acute regulatory protein): TAS PMID:18821018
